Organism: Danio rerio
Source: Gene Ontology annotations
Aspect: molecular function
Evidence codes: IBA biological aspect of ancestor

Genes annotated directly: enables, IBA (4):
pola1, orc3, orc1, cdc45

GO term: DNA replication origin binding
Binding to a DNA replication origin, a unique DNA sequence of a replicon at which DNA replication is initiated and proceeds bidirectionally or unidirectionally.
Identifier: GO:0003688
Parent terms: is a sequence-specific double-stranded DNA binding
